Organism: Homo sapiens
Source: Probes & Drugs

Targets (6):
- CAPN9 (calpain 9): biochemical pActivity 5.55
- REP: inhibitor; covalent; biochemical pActivity 5.14
- CAPN1 (calpain 1): inhibitor; biochemical pActivity 8.3
- MAPT (microtubule associated protein tau): biochemical pActivity 4.9
- CTSK (cathepsin K): inhibitor; biochemical pActivity 9.96
- CTSL (cathepsin L): biochemical pActivity 7.25

Compound: CALPEPTIN
